Microcebus ravelobensis: curated Gene Ontology annotations
Source: UniProt-GOA
Evidence codes: ISS sequence or structural similarity

NADH dehydrogenase (ubiquinone) activity (molecular function, GO:0008137)
- MT-ND4L (NADH-ubiquinone oxidoreductase chain 4L): enables, ISS

mitochondrial inner membrane (cellular component, GO:0005743)
- MT-CYB (Cytochrome b): located in, ISS
- MT-ND4L: located in, ISS

respiratory chain complex I (cellular component, GO:0045271)
- MT-ND4L: part of, ISS
